NONHSAG019743
Homo sapiens, miEAA, NPInter mature

microRNAs (11):
- hsa-miR-6866-3p
- hsa-miR-760
- hsa-miR-92b-3p
- hsa-miR-205-5p
- hsa-miR-363-5p
- hsa-miR-149-3p
- hsa-miR-25-3p
- hsa-miR-367-3p
- hsa-miR-188-3p
- hsa-miR-221-3p
- hsa-miR-92a-1-5p
